Organism: Homo sapiens
Source: DisGeNET, all sources
Class: Disease or Syndrome

Score 0.3 or more (1):
- USB1 (U6 snRNA biogenesis phosphodiesterase 1)

Score below 0.1, mostly text-mined (24):
KLK3 ASCL1 FLT4 GH1 GPX1 GPX3 HMGCR KCNMA1 MAG MECP2 MYCN NFATC1 COL14A1 VEGFC RECQL4 NDRG1 PLCB1 GABARAPL1 CD274 ENOSF1 GRHL2 PHGR1 C20orf181 TRAP

Disease: Poikiloderma with Neutropenia
UMLS: C1858723
